Set: PMC9388621-41598 2022 17111 MOESM1 ESM.xlsx-UP M1-symbol
Species: Homo sapiens
Database: Enrichr library Rummagene signatures
Study: PMC9388621
Set type: gene sets mined from supplementary tables of open-access papers
Resource: https://rummagene.com/

Labelled up (1007):
ABCE1, ABCF2, ABCF2-H2BK1, ABO, ABRACL, ABTB3, ACAT2, ACKR2, ACOT8, ACSL6, ACTB, ACTG1, ACTN1, ACTR3, ADAM8, ADAMTS4, AGL, AGPAT1, AGPS, AHCYL2, AK1, AK2, AKR1B1, ALG14, ALG3,
ALPL, ALYREF, ANKRD22, ANKRD9, ANLN, ANO1, ANXA1, ANXA3, APLNR, APOL1, APOL2, APOL3, APOL4, APOO, APRT, ARAF, AREG, ARF3, ARG1, ARG2, ARHGAP4, ARHGEF39, ARID3A, ARL1, ARL8B,
ARPC4, ARPP19, ARRB1, ASF1B, ASPM, ASS1, ATXN7L1, AURKA, AURKB, AVEN, AVIL, B3GALNT2, B3GLCT, B3GNT8, B4GALT5, BACE2, BAG3, BAIAP2L1, BAK1, BASP1, BCAM, BCL2A1, BCL2L11, BCL3, BDKRB2,
BIN1, BIRC5, BLOC1S2, BMP7, BNC1, BPNT2, BRCA1, BRINP1, BRMS1, BUB1, BUB1B, BZW1, C1GALT1, C1QTNF6, C2CD2L, CALCRL, CALM2, CALM3, CAPG, CAPN1, CARHSP1, CARNMT1, CASP14, CASP3, CASP4,
CASP5, CBX2, CCDC141, CCDC167, CCL11, CCL13, CCL2, CCL20, CCL21, CCL8, CCNA2, CCNB1, CCNB2, CCNE2, CCNYL1, CCNYL2, CCNYL3, CCR1, CCT5, CCT6A, CD14, CD27, CD320, CD38, CD40,
CD47, CD68, CD69, CDA, CDC20, CDC26, CDC34, CDC42EP3, CDCA2, CDCA3, CDCA8, CDCP1, CDH3, CDK1, CDK17, CDKN3, CDV3, CELF1, CEMIP2, CENPA, CENPE, CENPF, CENPI, CENPK, CENPN,
CENPT, CENPW, CEP19, CEP55, CEP78, CEP83, CFL1, CHEK2, CHI3L1, CHORDC1, CHTF18, CISD2, CITED4, CKAP2, CKAP2L, CKB, CKMT1A, CKMT1B, CKS2, CLCA2, CLCF1, CLEC12A, CLSPN, CNFN, CNN2,
CNN3, COL27A1, COL4A1, COL8A1, COMP, COMTD1, CORO1A, CORO2A, COTL1, CP, CPEB2, CPXM2, CRABP1, CRELD2, CRYL1, CSE1L, CSF3, CSF3R, CSRP2, CSTB, CTBP2, CTH, CTHRC1, CTPS1, CTSA,
CTSL, CTSV, CWH43, CXCL1, CXCL2, CXCL3, CXCL5, CXCL6, CXCR1, CYB5B, CYCS, CYP27B1, CYP51A1, CYRIB, CYTIP, DACT2, DAPK1, DBNL, DCBLD1, DCBLD2, DCTPP1, DDIAS, DDX39A, DDX3X, DENND2C,
DENR, DESI2, DFFA, DGAT1, DIAPH3, DLGAP5, DLX4, DNAAF11, DNAJA1, DNAJB1, DNAJB11, DNAJB6, DNAJC15, DNAJC25, DNAJC25-GNG10, DNASE1L1, DSC2, DSEL, DSG3, DTL, DTYMK, DUSP18, DUSP2, DYNLL1, DYRK3,
E2F8, EAF2, ECE2, ECT2, EFL1, EHBP1L1, EHD1, EIF2AK2, EIF4E, EIF5A, EIF5AL1, EIF6, ELF3, ELF4, ELL2, ELOVL5, EN1, ENAH, ENG, ENO1, ENTPD3, ENY2, EPHA2, EPSTI1, ERCC6L,
EREG, ERO1A, ESCO2, ESM1, ESPL1, ETF1, ETHE1, EXTL3, EZH2, FABP3, FABP4, FADS1, FADS2, FADS3, FAM110A, FAM162A, FAM20B, FAM32A, FAM89A, FAM8A1, FANCD2, FARSA, FBL, FBLIM1, FCGR3A,
FCGR3B, FCN1, FCN2, FDFT1, FDPS, FEN1, FERMT1, FGFR1OP2, FHL2, FHL3, FKBP10, FKBP11, FLT4, FMNL2, FNDC1, FOS, FOSL1, FOXF1, FPGS, FSCN1, FUNDC1, FXYD5, FYB1, G3BP1, GAL,
GALNT3, GAPDH, GARS1, GBE1, GCH1, GDPGP1, GEMIN5, GFM2, GFRA2, GGCT, GGCX, GINS2, GJA1, GJB2, GJB6, GLO1, GNA12, GNA15, GNG12, GNG5, GNG5B, GOLT1B, GOT2, GPC1, GPR15LG,
GPR171, GPR18, GPR65, GPR68, GPRC5A, GPSM2, GPT2, GPX1, GPX7, GRB2, GRN, GRP, GSPT1, GSTM1, GSTM5, GSTP1, GTSE1, GUSB, GYS1, H2AC4, H2AC8, H2AZ1, HAS3, HAUS1, HAUS7,
HBEGF, HCK, HDAC1, HELLS, HIF1A, HIKESHI, HJURP, HK2, HMGB3, HMGCS1, HMMR, HMOX2, HNRNPA3, HPRT1, HS3ST1, HSD17B2, HSP90B1, HSP90B2P, HSPA4L, HSPA5, HSPA8, HSPBP1, HSPD1, HSPE1, HSPH1,
HYAL1, HYCC1, IDH3A, IER3, IGF1, IGFBP2, IGFBP4, IGSF3, IL17F, IL18, IL1A, IL1B, IL1RN, IL21R, IL2RG, IL33, IL36A, IL6, IMPDH1, INHBA, INPP1, INPP4B, INTS6, IQGAP3, IREB2,
IRF4, IRF6, IRF7, ISG20, ISG20L2, ISYNA1, ITGB6, IVL, IVNS1ABP, JMJD6, JPT1, JUNB, KCTD1, KDR, KIF11, KIF15, KIF20A, KIF22, KIF2C, KIF4A, KIF4B, KIFC1, KLC1, KLF5, KLHL11,
KLHL40, KLK10, KNL1, KPNA2, KRT14, KRT17, KRT5, KRT6A, KRT6B, KRT6C, LAD1, LAGE3, LDHA, LDLR, LEO1, LGALS1, LIMA1, LIMS1, LIPG, LLGL1, LMNA, LMNB1, LMNB2, LMTK3, LNX2,
LOXL2, LPAR3, LPCAT1, LPO, LRP12, LRRC45, LRRC59, LRRC8A, LSM12, LXN, LY9, LYAR, LYN, LYPLA1, LYZL1, LYZL2, MANF, MAP4K4, MAP7D1, MAPK14, MAPK6, MAPK8IP1, MAPKAPK3, MAPRE1, MARCKS,
MARCKSL1, MARS2, MAST2, MBD2, MCM10, MCM2, MCM3, MCM4, MCM5, MCM6, MCMBP, MCUB, MDFI, ME2, ME3, MED28, MELK, MEOX1, MEX3D, MIB1, MICALL1, MID1, MIF, MIS12, MIS18A,
MIS18BP1, MIX23, MKI67, MKRN1, MKRN4P, MME, MMP1, MMP12, MMP19, MMP28, MMP3, MMP9, MND1, MOB1A, MOCOS, MOV10, MPZL2, MRC2, MRPL12, MRPL17, MRPL55, MRPS10, MRPS12, MRPS17, MRPS25,
MSN, MST1R, MT-ND6, MTFR2, MTHFD1L, MTREX, MTRF1, MVD, MVK, MVP, MYBBP1A, MYBL2, MYH9, MYL6B, MYO1B, MYO5A, MZB1, NAA15, NAA50, NACC2, NANP, NCAPG, NCAPH, NDC80, NDRG1,
NDUFB2, NDUFC1, NECTIN1, NGF, NGLY1, NHERF1, NIP7, NKG7, NME1, NME1-NME2, NME2, NME2P1, NOCT, NOL6, NOLC1, NOP10, NOP56, NOP9, NOS3, NPM1, NPM3, NQO2, NR4A1, NR4A3, NREP,
NRG1, NSD2, NSDHL, NT5DC2, NTMT1, NUCB2, NUDT21, NUDT5, NUF2, NUP50, NUP93, NUSAP1, NUTF2, NXT1, OAZ1, ODC1, OOEP, OPTN, ORAI2, ORC1, OSBPL3, OSTN, OTUB1, OTUB2, OTULIN,
OVOL2, P2RX5, P2RY2, P3H4, P4HB, PA2G4, PAICS, PARPBP, PBK, PBX3, PCLAF, PCSK5, PDE4B, PDIA4, PDLIM5, PDPN, PDXK, PEX11A, PFKP, PFN1, PGAM1, PGAM4, PGF, PGK1, PGM3,
PHLDA1, PHLDA2, PILRB, PINX1, PIP4K2A, PITX1, PKM, PKMYT1, PKP1, PKP2, PLA2G4A, PLAU, PLAUR, PLD1, PLEK, PLEKHA4, PLIN3, PLK1, PLK2, PLPP2, PLVAP, PMVK, PNO1, POGLUT2, POLD1,
POLQ, POLR1D, POLR3B, POLR3G, POLRMT, POU2AF1, PPA1, PPAN, PPAN-P2RY11, PPARD, PPIC, PPIF, PPIL1, PPIL3, PPM1G, PPP1R18, PPP2R1B, PPP2R2B, PRC1, PREX1, PRKAG2, PRKAR1A, PRMT3, PRSS12, PRSS23,
PRSS35, PRUNE1, PRXL2A, PSAT1, PSMG2, PSRC1, PSTPIP2, PTAFR, PTGFRN, PTGS2, PTHLH, PTPRE, PTPRR, PTTG1, PTTG2, PTTG3P, PVR, PYCARD, PYCR1, PYGL, PYM1, RAB10, RAB20, RACGAP1, RAD51,
RAD51AP1, RAN, RANBP6, RAP1B, RAP1BL, RAP1GDS1, RAP2B, RARRES1, RCC2, RCOR1, RECQL4, REXO2, RFK, RFX5, RGS4, RHCG, RHNO1, RHOA, RHOC, RHOD, RHOQ, RNASEL, RND1, RNF122, RNF126,
RNF19B, RNF38, RNH1, RPL22L1, RPP21, RPS6KA1, RPS6KA4, RRAS2, RRM2, RRP15, RSL1D1, RTCB, RTN2, RTN4RL2, RUBCNL, RUVBL1, S100A10, S100A11, S100A14, S100A16, S100A2, S100A5, S100A8, S100A9, SACK1A,
SAP30, SAPCD2, SAR1A, SAR1B, SAT1, SBNO2, SCD, SCLY, SCN1B, SDC4, SDF2L1, SEC23A, SELE, SELL, SELP, SEPHS1, SEPTIN10, SEPTIN8, SERF1A, SERF1B, SERP1, SERPINB1, SERPINB3, SERPINB4, SERPINB5,
SERPINE1, SERTM1, SEZ6, SFN, SGK1, SGO1, SH2D2A, SHCBP1, SHISA5, SHMT2, SIGLEC10, SIGLEC11, SIGLEC16, SIPA1L2, SIX2, SKA1, SKA3, SLA, SLAMF7, SLC16A1, SLC17A7, SLC17A9, SLC19A1, SLC1A4, SLC20A1,
SLC25A25, SLC26A6, SLC2A1, SLC35C1, SLC35D2, SLC35E3, SLC35F6, SLC38A7, SLC41A1, SLC43A3, SLC4A7, SLC66A2, SLC6A6, SLC6A8, SLC7A5, SLCO4A1, SMAGP, SMC2, SMIM8, SMN1, SMN2, SMTNL2, SMYD2, SNAI1, SNAP29,
SNRPD1, SNRPF, SNX10, SOD2, SPATA2L, SPC24, SPC25, SPDL1, SPINDOC, SQLE, SQOR, SRGAP1, SRI, SRPX, SRSF3, SSRP1, STAC, STAP2, STC2, STEAP1, STEAP1B, STIL, STK10, STK39, STMN4,
STRA6, STX3, SULF1, SURF6, SYN1, TACC3, TAF13, TAGLN2, TAX1BP3, TBC1D30, TBC1D7, TBC1D8B, TCAF2, TCAF2C, TCP1, TDP1, TENM2, TENT2, TFPI, TFPI2, TFRC, TGM1, TGM2, TGM3, THBS2,
THBS4, TIMELESS, TIMM22, TIMM8A, TK1, TLR2, TM4SF5, TMED10, TMED7, TMED7-TICAM2, TMEM100, TMEM120A, TMEM126A, TMEM14A, TMEM158, TMEM171, TMEM190, TMEM263, TMEM40, TMEM45B, TMEM79, TMOD3, TMPRSS4, TMSB10, TMSB4X,
TMX3, TNF, TNFAIP3, TNFRSF10A, TNFRSF10B, TNFRSF10C, TNFRSF10D, TNFRSF12A, TNNC1, TOP1, TOP2A, TOR1AIP2, TPD52, TPGS2, TPI1, TPM3, TPM4, TPMT, TPST2, TPX2, TRA2B, TRAF3, TRAF5, TRAPPC2, TRIB3,
TRIM34, TRIP13, TROAP, TRPV3, TRUB1, TSC22D1, TSC22D2, TSPAN11, TSPAN17, TTK, TTR, TTYH2, TUBA1B, TUBA1C, TUBB, TUBB2A, TUBB3, TWF2, TXN, TXNDC17, UBAP1, UBE2C, UBE2G2, UBE2N, UBE2NL,
UBE2S, UBE2V2, UBFD1, UGDH, UGP2, UHRF1, UPP1, UQCR11, URB2, UTP4, VASP, VEGFA, VLDLR, VPREB1, VPREB3, VSNL1, WDR36, WDR77, WNT10A, WNT5B, WWTR1, YKT6, YWHAQ, YWHAZ, ZC3H12A,
ZNF185, ZNF207, ZNF217, ZNF296, ZNF706, ZNRD2, ZYG11B
